GO0031305 integral to mitochondrial inner membrane
Homo sapiens, miEAA, miRWalk GO mature

microRNAs (19):
hsa-miR-186-5p, hsa-miR-375-3p, hsa-miR-215-5p, hsa-miR-20a-5p, hsa-miR-16-5p, hsa-miR-484, hsa-miR-92a-3p, hsa-miR-155-5p, hsa-miR-196a-5p, hsa-miR-3176, hsa-let-7b-5p, hsa-miR-17-5p, hsa-miR-125b-5p, hsa-miR-98-5p, hsa-miR-615-3p, hsa-miR-652-3p, hsa-miR-30a-5p, hsa-miR-192-5p, hsa-miR-34a-5p
